ultradian rhythm
Homo sapiens, Gene Ontology annotations

The specific actions or reactions of an organism that recur with a regularity more frequent than every 24 hours.

Identifier: GO:0007624
Parent terms: is a rhythmic process
Aspect: biological process
Evidence codes: IDA direct assay

Genes annotated directly (1):
- ENOX2 (ecto-NOX disulfide-thiol exchanger 2): involved in, IDA PMID:12356293
